Disease: autosomal recessive nonsyndromic deafness 44
Species: Homo sapiens
Database: Rat Genome Database disease ontology annotations
Description: An autosomal recessive nonsyndromic deafness that has material basis in mutation in the ADCY1 gene on chromosome 7p12.
Identifier: DOID:0110501
Synonyms: ADCY1-RELATED CONDITION; autosomal recessive deafness 44; AUTOSOMAL RECESSIVE NONSYNDROMIC HEARING LOSS 44; DFNB44
Parent terms: is a autosomal recessive nonsyndromic deafness
Evidence codes: EXP inferred from experiment; IAGP association of genotype and phenotype

Genes annotated directly (1):
- ADCY1 (adenylate cyclase 1): EXP from CTD; IAGP from OMIM; IAGP from ClinVar PMID:24033266; 3 more
